Abnormality of aortic valve
Homo sapiens, Enrichr library DisGeNET

Set type: genes associated with a disease
Resource: https://www.disgenet.org

Genes (12):
SEMA3E, FBN1, HLA-B, MAP2K2, SKI, GLA, MLX, SOS1, IL12B, CHD7, TMEM70, BRAF
